Organism: Homo sapiens
Source: miEAA, miRWalk Organs mature

microRNAs (22):
hsa-miR-1-3p, hsa-miR-101-3p, hsa-miR-125b-5p, hsa-miR-133a-3p, hsa-miR-133b, hsa-miR-150-5p, hsa-miR-155-5p, hsa-miR-195-5p, hsa-miR-199a-5p, hsa-miR-204-5p, hsa-miR-21-5p, hsa-miR-214-3p, hsa-miR-22-3p, hsa-miR-221-3p, hsa-miR-222-3p, hsa-miR-25-3p, hsa-miR-26a-5p, hsa-miR-27a-3p, hsa-miR-27b-3p, hsa-miR-31-5p, hsa-miR-638, hsa-miR-98-5p

microRNA set: Muscle Cells
